# MIR1237_5P_MIR4488

Organism: Homo sapiens
Source: MSigDB 2026.2.Hs, miRDB microRNA targets

Genes predicted to be targets of miRBase v22 microRNA hsa-miR-1237-5p, hsa-miR-4488 in miRDB v6.0 with MirTarget v4 prediction scores > 80 (high confidence targets).

Members (17):
ADGRL1, ASPNAT, CARMIL1, EFNB1, FOXP4, HPD, IGF2, IQSEC2, MDGA1, MELTF, NFIC, NFIX, PDGFB, RLBP1, SCRT1, SLC8A2, WNT1

Publication: PMID 31504780
